Organism: Homo sapiens
Source: Harmonizome dataset HMDB Metabolites of Enzymes
Set type: metabolite
Association: protein-metabolite associations by manual literature curation
Measurement: association by literature curation

Genes (34):
APOA1, APOA4, APOA5, APOB, APOC3, APOE, CD36, CEL, CES1, CETP, CPT1A, CPT1B, CPT2, DGAT1, DGAT2, LIPA, LIPC, LIPE, LIPF, LIPG, LPL, MGLL, MOGAT1, MOGAT2, MOGAT3,
MTTP, P4HB, PLB1, PNLIP, PNLIPRP1, PNLIPRP2, PNPLA3, PNPLA4, SLC27A1

Set: TG(14:1(9Z)/20:1(11Z)/20:5(5Z,8Z,11Z,14Z,17Z))
Link: http://www.hmdb.ca/metabolites/HMDB47996
